calcium-dependent cell-cell adhesion
Mus musculus, Gene Ontology annotations

The attachment of one cell to another cell via adhesion molecules that require the presence of calcium for the interaction.

Identifier: GO:0016339
Parent terms: is a cell-cell adhesion
Aspect: biological process
Evidence codes: IBA biological aspect of ancestor; IDA direct assay; IEA electronic annotation; IMP mutant phenotype; ISO sequence orthology; ISS sequence or structural similarity; NAS non-traceable author statement; TAS traceable author statement

Genes annotated directly (20):
- Cdh17 (cadherin 17): acts upstream of or within, IDA PMID:10906147; IDA PMID:15023525 | involved in, IBA
- Pcdhga12 (protocadherin gamma subfamily A, 12): acts upstream of or within, ISS PMID:10403819
- Ceacam1 (CEA cell adhesion molecule 1): acts upstream of or within, IDA PMID:1985902
- Cdh23 (cadherin related 23 (otocadherin)): acts upstream of or within, ISS PMID:11138009
- Nrxn1 (neurexin I): involved in, IDA PMID:12796785; NAS PMID:18084303
- Arvcf (armadillo repeat gene deleted in velocardiofacial syndrome): acts upstream of or within, TAS PMID:11058098
- Pcdh18 (protocadherin 18): acts upstream of or within, ISO PMID:11716507
- Selp (selectin, platelet): involved in, ISS; IEA; ISO
- Ajuba (ajuba LIM protein): acts upstream of or within, IMP (occurs in skin) PMID:12417594
- Pcdh12 (protocadherin 12): acts upstream of or within, IDA PMID:9651350 | involved in, IBA
- Pcdh1 (protocadherin 1): acts upstream of or within, TAS PMID:8575755
- Pcdhgc3 (protocadherin gamma subfamily C, 3): acts upstream of or within, TAS PMID:8575755
- Cdh1 (cadherin 1): acts upstream of or within, IDA PMID:15023525 | involved in, IBA
- Sell (selectin, lymphocyte): involved in, ISS; IEA; ISO
- Cdh16 (cadherin 16): acts upstream of or within, IDA PMID:15023525; IMP PMID:15023525
- Cdh2 (cadherin 2): acts upstream of or within, IDA PMID:14561752 | involved in, IBA; ISO; IEA
- Cdh22 (cadherin 22): involved in, IBA; ISO; IEA
- Atp2c1 (ATPase, Ca++-sequestering): involved in, ISS; IEA; ISO
- Nlgn1 (neuroligin 1): involved in, IDA PMID:12796785; NAS PMID:18084303; ISS; ISO
- Cdh13 (cadherin 13): involved in, IBA; IEA; ISO

Genes annotated directly: involved in, IBA (17):
Cdh15 Cdh12 Cdh24 Cdhr18 Cdh5 Cdh19 Cdh26 Cdh18 Cdh4 Cdh9 Cdh6 Cdh3 Cdh10 Cdh20 Cdh11 Cdh7 Cdh8

Complexes and other annotated entities (2):
- NLGN1(+SSA+SSB) - NRXN1-beta(-SS4) complex: involved in, NAS PMID:18084303
- NLGN1(-SSA-SSB) - NRXN1-beta(-SS4) complex: involved in, NAS PMID:18084303
